Organism: Mus musculus
Source: miEAA, GO Annotations indirect mature

microRNAs (5):
- mmu-miR-9-5p
- mmu-miR-495-3p
- mmu-miR-1192
- mmu-miR-425-5p
- mmu-miR-124-3p

microRNA set: recognition of apoptotic cell (GO:0043654)
